Organism: Homo sapiens
Source: DrugCentral

Targets (9):
- GRIN3B (glutamate ionotropic receptor NMDA type subunit 3B): blocker; mechanism of action; pKi 4.98; ion channel
- SIGMAR1 (sigma receptor chaperone 1): pKi 7.69; membrane receptor
- GRIN2C (glutamate ionotropic receptor NMDA type subunit 2C): blocker; mechanism of action; pKi 4.98; ion channel
- GRIN2D (glutamate ionotropic receptor NMDA type subunit 2D): blocker; mechanism of action; pKi 4.98; ion channel
- GRIN3A (glutamate ionotropic receptor NMDA type subunit 3A): blocker; mechanism of action; pKi 4.98; ion channel
- GRIN1 (glutamate ionotropic receptor NMDA type subunit 1): blocker; mechanism of action; pKi 4.98; ion channel
- SLC47A1 (solute carrier family 47 member 1): pIC50 4.42; transporter
- GRIN2A (glutamate ionotropic receptor NMDA type subunit 2A): blocker; mechanism of action; pKi 4.98; ion channel
- GRIN2B (glutamate ionotropic receptor NMDA type subunit 2B): blocker; mechanism of action; pKi 4.98; ion channel

Compound: amantadine
